Organism: Dictyostelium discoideum
Source: Gene Ontology annotations
Aspect: biological process
Evidence codes: IBA biological aspect of ancestor; IEA electronic annotation; ISS sequence or structural similarity

Genes annotated directly (3):
- DDB_G0269498 (hypothetical protein): involved in, IEA; IBA
- mnd1 (meiotic nuclear division protein 1): acts upstream of or within, ISS | involved in, IEA; IBA
- msh5 (DNA mismatch repair protein): acts upstream of or within, ISS

Genes annotated directly: involved in, IBA (8):
- DDB_G0273611 (hypothetical protein)
- DDB_G0270100 (hypothetical protein)
- DDB_G0273139 (hypothetical protein)
- DDB_G0284507 (hypothetical protein)
- rad54 (CHR group protein)
- rad54b (CHR group protein)
- DDB_G0285287 (hypothetical protein)
- DDB_G0279111 (AAA ATPase domain-containing protein)

Further genes annotated to more specific terms (13):
- BRIP1 (DEAD/DEAH box helicase)
- DDB_G0268216 (hypothetical protein)
- DDB_G0284139 (hypothetical protein)
- DDB_G0284175 (hypothetical protein)
- DDB_G0284227 (hypothetical protein)
- DDB_G0284275 (hypothetical protein)
- DDB_G0284387 (hypothetical protein)
- DDB_G0288725 (hypothetical protein)
- ercc4 (DNA excision repair protein 4)
- hop2 (hypothetical protein)
- mus81 (crossover junction endonuclease)
- top2 (DNA topoisomerase II)
- top2mt (DNA topoisomerase II)

GO term: reciprocal meiotic recombination
The cell cycle process in which double strand breaks are formed and repaired through a single or double Holliday junction intermediate. This results in the equal exchange of genetic material between non-sister chromatids in a pair of homologous chromosomes. These reciprocal recombinant products ensure the proper segregation of homologous chromosomes during meiosis I and create genetic diversity.
Identifier: GO:0007131
Synonyms: gene conversion with reciprocal crossover
Parent terms: is a reciprocal homologous recombination; is a meiotic cell cycle process; part of meiosis I
Child terms with annotated genes: meiotic joint molecule formation (1); resolution of meiotic recombination intermediates (10); meiotic strand invasion involved in reciprocal meiotic recombination (1); chiasma assembly (1); double-strand break repair involved in meiotic recombination (2)
